# GTEx Brain 20-29 vs 50-59

Organism: Homo sapiens
Source: Enrichr library GTEx Aging Signatures 2021
Set type: genes differentially expressed between older and younger samples
Resource: https://gtexportal.org/

Up-regulated or higher (250):
AADACP1, ABCG2, ACOT6, ACP5, ADARB2-AS1, AHSP, ALAS2, APOBEC3H, AQP1, AQP5-AS1, ASB4, AZGP1, BCAR4, BCORP1, BMPR1B-DT, BTNL3, C10orf105, C1orf87, CA1, CA5A, CCDC190, CCDC54, CCL26, CD79B, CDA,
CFI, CHI3L1, CHI3L2, CLEC4E, CLEC5A, COX4I2, CP, CRIPTO, CSAG1, CXCL1, CXCL10, CXCL11, CXCL2, CXorf65, CYP11B1, CYP4F29P, CYP4F3, DDX3Y, DLGAP1-AS5, EDA2R, EIF1AY, ESRG, ETNPPL, FABP1, FAM186A,
FAM225A, FCRL3, FEZF1-AS1, FMO3, FOLH1B, FOXF1, FOXJ1, FOXO6-AS1, FPR3, FRMD6-AS2, FSIP2-AS2, G6PC2, GAGE10, GAPLINC, GAPT, GBP1P1, GDF15, GFAP, GHRL, GHRLOS, GJA3, GPM6A-AS1, GPR82, GTF2A1L, GYG2P1,
GZMB, H1-6, HBA1, HBA2, HBB, HBM, HIGD1B, HOATZ, HOTAIRM1, HPR, HSD11B1, HSFY3P, ID1, IFNA11P, IFNA2, IFNA6, IRX3, ITGB4, ITPRID1, JAML, KAT7P1, KDM5D, KIF19, KIRREL3-AS2, KLF2,
KLKB1, KRT18P4, LCN10, LCN9, LHX8, LINC00278, LINC00463, LINC01291, LINC01740, LINC01785, LINC01819, LINC01833, LINC01931, LINC02104, LINC02275, LINC02356, LINC02696, LINC02716, LINC03123, LNCTAM34A, LOC100129734, LOC100132834, LOC100421173, LOC100506405, LOC101926892,
LOC101927727, LOC101927822, LOC101928797, LOC101929494, LOC105370616, LOC105371824, LOC105373347, LOC105374438, LOC105374811, LOC646870, LOC647132, LOC780529, LURAP1L-AS1, MIR181A2HG, MS4A4E, MS4A6A, MSLNL, MT1F, MT1G, MT1H, MTCO1P12, MTCO1P22, MTCYBP35, MTND2P5, MTND5P12,
MTND6P22, MTUS1-DT, MUC6, MYOT, NAT2, NCR1, NDST1-AS1, NDUFA3P4, NLGN4Y, NLGN4Y-AS1, NME8, NPIPB6, NTRAS, NUPR1, NUTF2P6, NXF3, OMD, OR3A3, OTOS, PAGE2B, PBOV1, PCDH11Y, PCK1, PDZK1IP1, PI3,
PICSAR, PLA1A, PLIN1, PLIN4, PM20D1, PNLDC1, PPBP, PPIAL4C, PPIAL4H, PPM1K-DT, PRKY, PSG4, PTGDR, PTGER2, RAMP2, REG3A, REM1, REP15, RERGL, RN7SL180P, RNA5S9, RNA5SP122, RNF183, RNU4-2, RNU5E-8P,
RNU6-529P, RPL13AP2, RPL21P25, RPL32P30, RPS15AP16, RPS20P28, RPS26P45, RPS4Y1, RUFY4, RYR3-DT, SCARNA7, SCGB1D2, SCT, SERPINA3, SERPINA5, SGO1P1, SHISA3, SIX3, SLC14A1, SLC19A4P, SLC25A30-AS1, SLC26A5-AS1, SLC6A12-AS1, SLIRP-OT1, SMN2,
SNORA73A, SNORD17, TBC1D3D, TMEM26, TMEM92, TMEM92-AS1, TMPRSS3, TMSB4Y, TREML4, TSPY2, TTTY14, TUBAL3, TUSC7, TXLNGY, UBTFL6, USP9Y, USP9YP14, UTY, VCX3B, WDR38, XCL2, ZFY, ZFY-AS1, ZNF603P, ZP1

Down-regulated or lower (250):
ABALON ACY3 ADAM28 ADAMTS9-AS1 ADCY1 ADCY7 ADTRP AKAIN1 ANKRD34C-AS1 B3GNT5 BICDL2 BMP5 BMS1P10 BTG3-AS1 C11orf87 C12orf42 C13orf46 C1QL3 CACNA1G CACNG5 CALB1 CALCR CBLN4 CCL2 CCL3L3
CDH12 CHGB CHRM3 CHRM4 CHRNA6 CHRNB3 CKM CLEC19A CLSTN2 CNGB1 CNTN5 CNTNAP5 CNTNAP5-DT COL19A1 COL4A1 CRACD CRHBP CSF1R CSRP3 CTXN3 CYP51A1 CYTH4 DCD DHRS9 DKK2
DOK6 DPP4 EFNB3 EIF2S3B EMX1 EPHA5 ESM1 FBXL18 FEM1AP2 FGD5P1 FGF10 FGF13 FHOD3 FLG2 FNDC1 FRAS1 FRMD1 FRMPD4 GDA GNG13 GOLGA8O GPR26 GRIN3A GRM5 GSTM1
HAMP HAPLN1 HAPLN4 HCRTR1 HDC HS3ST4 HTR1A HTR7 IFNL4 IGF1 IGF2BP3 IGFBPL1 IGSF10 IKZF1 IL12RB2 IL1B IL1RAPL2 ITGB3 IYD KANK4 KCNC2 KCNH1 KCNH7 KCNQ3 KCNS2
KLHL14 KRT2 KRT5 LAMB4 LINC00488 LINC00507 LINC00943 LINC00996 LINC01007 LINC01091 LINC01164 LINC02338 LINC02857 LINC02899 LIPI LOC100129138 LOC100130331 LOC100419928 LOC100653233 LOC101927531 LOC101928251 LOC101928517 LOC102724163 LOC102724843 LOC105369980
LOC105375743 LOC285626 LOC339685 LOC728488 LRRC55 LY86-AS1 MAS1 MCHR1 MCHR2 MIR133A1HG MIR4500HG MMP3 MYH2 MYL2 MYT1L-AS1 NDST4 NEFL NEK2 NELL1 NMU NPSR1 NPTX1 NRG1 NRK NTSR1
NWD2 NXPH2 NYAP2 OR1H1P OR2AG2 OR7E47P P2RX2 P2RY6 PAX5 PCDHA4 PCDHA6 PCDHA8 PCDHA9 PCDHAC1 PCDHAC2 PCDHGC5 PCP4L1 PIWIL4-AS1 PKD1P2 PKD1P4 PKD1P5 PLVAP PNPLA3 PP12613 PPM1AP1
PPM1E PROKR2 PRR29-AS1 PTGER3 PTGS1 PTHLH PTPN3 RAB27B RAB39A RAB3B RAB3C RAD51AP2 RASSF10-DT RD3 RGS7BP RGS8 RN7SL417P RPL7AP24 RSPO3 RXFP3 SCGB2A2 SERTM1 SERTM2 SFTPA1 SFTPB
SHANK1 SIAH3 SIGLEC12 SLC13A4 SLC17A6 SLC17A7 SLC18A2 SLC2A5 SLC30A3 SLC32A1 SLC4A10 SLC66A2P2 SMG1P1 SMIM17 SMIM43 SMPX SND1-IT1 SNX25P1 SOWAHB SP8 SPATA46 ST8SIA2 STIM1-AS1 STX18P1 STYK1
SUCNR1 SVOP SYT1 SYT13 TAFA2 TASL TCAF1P1 TLR10 TLR6 TLR7 TMEM151B TMEM18-DT TMEM215 TNFSF8 TNNI1 TNNT2 TRIM31 TRPC5 TSSK5P TWIST2 WNT2 XIST ZIM2 ZNF804B ZPLD1
